GO0031063 regulation of histone deacetylation
Mus musculus, miEAA, miRWalk GO mature

microRNAs (1):
mmu-miR-7b-5p
